Gene list: Hypersomnia
Species: Homo sapiens
Database: Harmonizome dataset DisGeNET Gene-Disease Associations
Description: a large group of disorders characterized by excessive daytime sleepiness (Experimental Factor Ontology, EFO_0005246)
Link: https://www.disgenet.org/browser/0/1/0/C0917799
Set type: disease
Association: gene-disease associations curated from genetic association studies
Measurement: genetic association by data aggregation from genome-wide association and other genetic association studies

Genes (68):
- CLOCK (clock circadian regulator)
- NPAS2 (neuronal PAS domain protein 2)
- BIRC3 (baculoviral IAP repeat containing 3)
- TG (thyroglobulin)
- HACD1 (3-hydroxyacyl-CoA dehydratase 1)
- GAL (galanin and GMAP prepropeptide)
- HRH3 (histamine receptor H3)
- ADRB3 (adrenoceptor beta 3)
- SCN11A (sodium voltage-gated channel alpha subunit 11)
- AMOT (angiomotin)
- SIK3 (SIK family kinase 3)
- CPT1B (carnitine palmitoyltransferase 1B)
- TSHR (thyroid stimulating hormone receptor)
- CD55 (CD55 molecule (Cromer blood group))
- MTNR1A (melatonin receptor 1A)
- CYP2D6 (cytochrome P450 family 2 subfamily D member 6 (gene/pseudogene))
- DUOXA2 (dual oxidase maturation factor 2)
- SCN2A (sodium voltage-gated channel alpha subunit 2)
- REM1 (RRAD and GEM like GTPase 1)
- PTPA (protein phosphatase 2 phosphatase activator)
- STAR (steroidogenic acute regulatory protein)
- IL17A (interleukin 17A)
- MCHR1 (melanin concentrating hormone receptor 1)
- MTNR1B (melatonin receptor 1B)
- PAX8 (paired box 8)
- EXOSC3 (exosome component 3)
- PRL (prolactin)
- GNAQ (G protein subunit alpha q)
- COMT (catechol-O-methyltransferase)
- FOXE1 (forkhead box E1)
- TDP2 (tyrosyl-DNA phosphodiesterase 2)
- CDK9 (cyclin dependent kinase 9)
- TPO (thyroid peroxidase)
- DUOX2 (dual oxidase 2)
- NKX2-1 (NK2 homeobox 1)
- IYD (iodotyrosine deiodinase)
- HRAS (HRas proto-oncogene, GTPase)
- GJA1 (gap junction protein alpha 1)
- SLC26A4 (solute carrier family 26 member 4)
- GPR101 (G protein-coupled receptor 101)
- HCRT (hypocretin neuropeptide precursor)
- CAP1 (cyclase associated actin cytoskeleton regulatory protein 1)
- GNLY (granulysin)
- HLA-DRB1 (major histocompatibility complex, class II, DR beta 1)
- NCKAP5 (NCK associated protein 5)
- PNPLA6 (patatin like domain 6, lysophospholipase)
- HLA-DQB1 (major histocompatibility complex, class II, DQ beta 1)
- SORBS1 (sorbin and SH3 domain containing 1)
- S100A10 (S100 calcium binding protein A10)
- UCP1 (uncoupling protein 1)
- SHBG (sex hormone binding globulin)
- BRD4 (bromodomain containing 4)
- SLC1A2 (solute carrier family 1 member 2)
- PRNP (prion protein (Kanno blood group))
- NKX2-5 (NK2 homeobox 5)
- PSG5 (pregnancy specific beta-1-glycoprotein 5)
- CHKB (choline kinase beta)
- LNPEP (leucyl and cystinyl aminopeptidase)
- PER2 (period circadian regulator 2)
- SLC5A5 (solute carrier family 5 member 5)
- LGALS3 (galectin 3)
- PHGDH (phosphoglycerate dehydrogenase)
- BDNF (brain derived neurotrophic factor)
- SERPINB6 (serpin family B member 6)
- MAPK8 (mitogen-activated protein kinase 8)
- AIP (AHR interacting HSP90 co-chaperone)
- IL6 (interleukin 6)
- LIFR (LIF receptor subunit alpha)
